regulatory ncRNA-mediated gene silencing
Danio rerio, Gene Ontology annotations

A process in which an regulatory non-coding RNA molecule reduces expression of target genes. This can occur pre-transcriptionally by assembly of heterochromatin and prevention of transcription or co- or post-transcriptionally by targeting RNAs for degradation or by interfering with splicing or translation. This process starts once the inhibitory RNA molecule has been transcribed, and includes processing of the RNA such as cleavage, modifications, transport from the nucleus to the cytoplasm, loading onto the RISC complex, and the effect on transcription or translation.

Identifier: GO:0031047
Synonyms: RNA-dependent gene silencing
Parent terms: is a negative regulation of gene expression
Child terms with annotated genes: regulatory ncRNA-mediated heterochromatin formation (9); regulatory ncRNA-mediated post-transcriptional gene silencing (28); regulatory ncRNA processing (26); RISC complex assembly (2)
Aspect: biological process
Evidence codes: IBA biological aspect of ancestor; IEA electronic annotation; IMP mutant phenotype; ISS sequence or structural similarity

Genes annotated directly (4):
- piwil1 (piwi-like RNA-mediated gene silencing 1): involved in, IMP PMID:17418787; IBA
- cnot7 (CCR4-NOT transcription complex, subunit 7): involved in, ISS
- exd1 (exonuclease 3'-5' domain containing 1): involved in, ISS
- piwil2 (piwi-like RNA-mediated gene silencing 2): involved in, ISS; IBA

Genes annotated directly: involved in, IEA (6):
srrt, snd1, trim71, ago3a, ago2, ago3b

Further genes annotated to more specific terms (48):
- tdrd3 (tudor domain containing 3)
- lin28aa (lin-28 RNA binding posttranscriptional regulator Aa)
- znfx1 (zinc finger, NFX1-type containing 1)
- mir196c (microRNA 196c)
- arb2a (ARB2 cotranscriptional regulator A)
- si:dkey-53i3.1
- si:dkey-29h14.11
- dgcr8 (DGCR8 microprocessor complex subunit)
- dre-mir-124-4 (microRNA 124-4)
- tdrd5 (tudor domain containing 5)
- tdrd7b (tudor domain containing 7 b)
- tnrc6c1 (trinucleotide repeat containing adaptor 6C1)
- mettl3 (methyltransferase like 3)
- pum1 (pumilio RNA-binding family member 1)
- mov10a (Mov10 RNA helicase a)
- si:dkey-235h8.1
- si:ch211-105f12.3
- si:ch211-233f10.7
- mov10b.2 (Mov10 RNA helicase b, tandem duplicate 2)
- tdrd1 (tudor domain containing 1)
- spout1 (SPOUT domain containing methyltransferase 1)
- helz (helicase with zinc finger)
- prkra (protein kinase, interferon-inducible double stranded RNA dependent activator)
- tdrd15 (tudor domain containing 15)
- lin28ab (lin-28 RNA binding posttranscriptional regulator Ab)
- tdrd6a (tudor domain containing 6a)
- pld6 (phospholipase D family, member 6)
- wtip (WT1 interacting protein)
- tarbp2 (TAR (HIV) RNA binding protein 2)
- zc3h7ba (zinc finger CCCH-type containing 7Ba)
- linc-mir30e-2
- clp1 (cleavage factor polyribonucleotide kinase subunit 1)
- henmt1 (HEN methyltransferase 1)
- si:dkey-189a9.6
- dicer1 (dicer 1, ribonuclease III)
- ajuba (ajuba LIM protein)
- si:ch1073-172f18.2
- mir199-3a (microRNA 199-3a)
- mir214a (microRNA 214a)
- tdrd7a (tudor domain containing 7 a)
- si:dkey-87o1.3
- si:dkey-3h23.2 (si:dkey-3h23.2)
- si:ch73-41e3.7 (si:ch73-41e3.7)
- tdrd9 (tudor domain containing 9)
- mov10b.1 (Mov10 RNA helicase b, tandem duplicate 1)
- parn (poly(A)-specific ribonuclease (deadenylation nuclease))
- si:ch211-132d3.4 (si:ch211-132d3.4)
- disp2 (dispatched RND transporter family member 2)
